Set: SNU61
Species: Homo sapiens
Database: Harmonizome dataset CCLE Cell Line Gene CNV Profiles
Description: cell line derived from large intestine (Cancer Cell Line Encyclopedia)
Set type: cell line
Association: gene-cell line associations by copy number variation of gene across cell lines
Measurement: copy number variation by microarray

High copy number (270):
FBXO36, MIR5194, CYRIB, HPYR1, ASAP1, ASAP1-IT1, ASAP1-IT2, EFR3A, OC90, HHLA1, KCNQ3, GSDMC, ADCY8, DNAAF11, FCGR2C, HSPA7, NRCAM, FCGR3B, SLA, TG, PHF20L1, TMEM71, SACK1A-AS1, ZHX2, HAS2-AS1,
HAS2, DERL1, TBC1D31, SACK1A, MIR4663, C8orf76, FAM91A1, RNF139, TYW2, ZNF572, LINC00964, SQLE, ANXA13, KLHL38, ZHX1, ZHX1-C8orf76, FER1L6-AS1, FER1L6, TMEM65, CCZ1B, NTAQ1, ATAD2, FBXO32, LOC100506384, EDN3,
TATDN1, LINC00977, MIR646HG, CDH26, MIR4533, PHACTR3, ZNF831, MTSS1, NDUFB9, PPP1R3D, FAM217B, SYCP2, CHRNA4, LPP-AS2, FLJ42393, CDH4, TRIB1, WASHC5, ALK, NSMCE2, NELFCD, SLMO2-ATP5E, PRELID3B, TUBB1, CTSZ,
ATP5F1E, KCNQ2, LOC100129027, COL6A1, COL20A1, GNAS, PCBP3, GNAS-AS1, MIR296, MIR298, LPP, LINC00861, FRMPD2B, SYT13, ICA1, CHST1, LOC100507384, LINC02716, SEC14L1P1, ALKBH3-AS1, ALKBH3, LOC221122, TP53I11, PRDM11, TSPAN18,
TAAR3P, TAAR1, TAAR2, LRATD2, SLC35C1, ALX4, C11orf96, ACCSL, CD82, TAAR5, ACCS, EXT2, SLC18B1, SNORA33, SNORD101, RPS12, SNORD100, VNN3P, STX7, VNN2, TAAR6, TAAR8, VNN1, TAAR9, LINC01013,
OPRM1, IPCEF1, TMEM242, LINC00326, SCAF8, CLDN20, TFB1M, CNKSR3, OCLN, VIP, MYCT1, NHSL1-AS1, LOC100507462, REPS1, ABRACL, CCDC28A, PCAT1, HECA, ZBTB2, GTF2H5, MOXD1, NOX3, TCF21, LINC01312, IYD,
CITED2, LOC645434, SERAC1, FBXO5, MTRF1L, RGS17, SOD2, DCPH1, LINC00602, LINC00473, MIR1208, ECT2L, LOC100132735, WTAP, TBPL1, RPS6KA2-IT1, MIR1913, TBXT, RSPH3, TAGAP, MIR3692, SNORA20, SNORA29, MRPL18, TCP1,
LOC100129518, ACAT2, OLIG3, AKAP12, DYNLT1, SLC2A12, TULP4, C6orf118, PDE10A, PPP1R14C, SYNJ2-IT1, TXLNB, TIAM2, SNX9, SYNE1, HEBP2, MIR3145, NHSL1, MIR4466, RMND1, PRR18, SFT2D1, LOC100289495, MPC1, EPM2A,
FBXO30, LOC100507557, SHPRH, MIR3662, LINC02901, MIR3939, RNASET2, FNDC1, MAS1, PNLDC1, SLC22A2, LPAL2, AIRN, LOC729603, IGF2R, SLC22A1, SLC22A3, OSTCP1, HMGA1P7, ULBP1, ULBP2, RAET1E, RAET1L, RAET1E-AS1, RAET1K,
RAET1G, ULBP3, CCR6, SHLD2P1, PPIL4, ZC3H12D, SUMO4, KATNA1, MIR3918, SYNJ2, CEP43, ALDH8A1, SLC35D3, NHEG1, PBOV1, IL20RA, ARFGEF3, ARID1B, LINC01010, CCDC170, RAB32, IL22RA2, IFNGR1, AFDN-DT, MIR3668,
GPR31, DACT2, LRP11, REXO2, NUP43, NXPE4, NXPE1, ADAT2, TAB2, LINC01558, SYTL3, SGK1, PDE7B, MTHFD1L, EZR, PACRG-AS1, DKFZp451B082, CAHM, LOC100128176, RBM7

Low copy number (612):
TRPA1, CCDC102B, IQGAP1, TMEM161B-DT, SNORD138, COX7C, NBPF22P, CCNH, MIR9-2HG, MIR9-2, LINC00907, UBL3, CCNE1, RASA1, MIR4280, ANP32A, CCBE1, KAT6B, CTIF, MIR3660, CETN3, SLCO4C1, LOC100133050, ST8SIA4, MIR583,
LINC01554, GPR150, SPATA9, RFESD, GLRX, RHOBTB3, ERAP1, ARSK, LIX1, RIOK2, SKIC3, PCSK1, LNPEP, RGMB, RGMB-AS1, LOC100289230, CHD1, TMEM161B, MEF2C, SUZ12P1, HSD52, ERAP2, MBLAC2, POLR3G, OSBPL6,
SLCO6A1, FAM174A, FAM81B, CAST, LINC01023, SNORD115-43, SNORD115-11, SNORD115-29, SNORD115-36, PAM, PPIP5K2, MACIR, GIN1, LYSMD3, MIR2277, NR2F1, NR2F1-AS1, SRFBP1, SNCAIP, LOX, LOC100505841, SNCAIP-AS3, NREP-AS1, EPB41L4A-AS1, SNORA13,
EPB41L4A-AS2, STARD4, TSLP, NKAIN3, LOC100130964, PRRC1, C5orf63, SPMIP10, PHAX, GRAMD2B, CTXN3, LOC100289673, FBN2, MARCHF3, EDIL3, BCRP2, NUDT12, SYT4, FTMT, ARRDC3, ARRDC3-AS1, PLPP5, LSM1, STAR, BAG4,
DDHD2, LETM2, ALDH7A1, EIF4EBP1, ADRB3, ASH2L, GOT1L1, ZNF703, LOC728024, PLPBP, ERLIN2, PRDM6, SNX2, ZNF474, FAM170A, CEP120, NREP, SLC25A46, PRMT2, CSNK1G3, PSTPIP2, LMNB1, TRIM36, AP3S1, PGGT1B,
CCDC112, ARL14EPL, CDO1, ATG12, FEM1C, SEMA6A, TICAM2, TMED7-TICAM2, TMED7, LVRN, SLC14A1, ADAM18, ADAM2, ADAM32, HTRA4, TM2D2, SLC12A2, SDHAP2, MYLK4, BRF2, ADGRA2, HAUS1, POU5F2, NSD3, RAB11FIP1,
GYS2, WDR36, LINC00992, CAMK4, PPIC, TMEM232, SLC12A2-DT, MIR4319, ARK2N, EPG5, KCNU1, PLEKHA2, HDHD2, SLF1, DCP2, ATP5F1A, PRR16, RNF122, DUSP26, ZNF608, MAN2A1, SNX24, SIGLEC15, ADGRV1, TACC1,
YTHDC2, TSSK1B, RAB9BP1, SNORD109B, SNORD109A, SNORD115-5, SNORD115-9, SNORD115-12, SNORD115-10, ELOA3P, ELOA3DP, ELOA2, ELOA3BP, IER3IP1, PPP2CB, UBXN8, GSR, RBPMS-AS1, MAK16, TTI2, TEX15, ANKRD34B, LINC03042, HSD17B4, DTWD2,
ST6GAL1, MEGF10, FER, FCGBP, OCA2, KCNN2, MIR3148, SARAF, LINC00589, MBOAT4, NRG1-IT3, FBLN2, LEPROTL1, RBPMS, SMIM18, PURG, MIR4287, ESCO2, PBK, INTS9, DUSP4, EXTL3, MIR4288, MIR4743, STARD4-AS1,
ARK2C, CNOT7, FGF20, ZDHHC2, MIR3622A, MIR3622B, CLU, ELP3, LMOD3, LINC02209, DCTN6, FGL1, FAM86B2, EPB41L4A, MIR383, ARB2A, NAT2, PNOC, FZD3, ZBTB7C, CCDC25, VPS37A, EFNA5, CHRNA2, ADAMDEC1,
PNMA2, TRIM35, DCAF12L1, FBXO16, C8orf48, PIAS2, TIMM21, FBXO15, C18orf63, CYB5A, FAM86B1, UNC5D, NKX3-1, STC1, ZNF395, LZTS1, ATP6V1B2, INTS10, LPL, LZTS1-AS1, NKX2-6, LOC100128993, SH2D4A, POFUT3, WRN,
FGFR1, NAT1, PCM1, KIF13B, PDGFRL, NEFL, NEFM, MIR3926-1, MIR3926-2, EPHX2, GTF2E2, ADAM7, LONRF1, MYO5B, ADAM9, THOC2, DGAT2L6, USP17L3, LOC286114, MCTP1, FRMD4A, ST8SIA5, LOC100131655, USP17L8, SLC18A1,
RIT2, APC, ZNF407-AS1, CNDP1, ASAH1, CNDP2, HMBOX1, PTGR3, TSHZ1, LINC00908, SMIM21, FBXL17, GNRH1, DEFA5, PTK2B, SCARA3, SMAD2, ADRA1A, PJA2, PPARG, SH2D1A, ENTPD4, DMXL1, ZNF236, KC6,
NUGGC, PIK3C3, ELL2, DIPK1C, PRR20B, PRR20D, PRR20C, PRR20A, PRR20E, SLC66A2, TXNL4A, HSBP1L1, TNFRSF10A, R3HCC1, TNFRSF10A-DT, COMMD10, KCTD9, CDCA2, DEFA3, PPP2R2A, MIR4659B, MIR4659A, KATNAL2, DCAF12L2, LOC100287015,
LOC100507156, XPO7, NPM2, FGF17, DOK2, SFTPC, LGI3, REEP4, PHYHIP, POLR3D, MIR320A, PIWIL2, GALR1, DPYSL2, LOC286059, C8orf58, SORBS3, PDLIM2, DEFB134, BIN3-IT1, C18orf54, STARD6, EBF2, GS1-24F4.2, GFRA2,
MSR1, CHMP7, TNFRSF10D, DOCK5, SALL3, BNIP3L, AGPAT5, MIR122, MIR3591, PTPRT, DEFA4, MIR548I3, SNORA37, ZNF516, XIAP, POLI, NARS1, FECH, NUDT18, HR, DMTN, RHOBTB2, TNFRSF10B, LOC254896, BOD1L2,
ST8SIA3, DEFB1, DYNAP, RBFA, TXNL1, PARD6G-AS1, LOC339298, KIAA0825, LOC100129520, CCDC68, RAB27B, FHIP2B, TPPP, EGR3, LOC100505549, REEP5, LOC100505474, BMP1, ZNF532, MC4R, LINC00208, ADNP2, LMAN1, GRP, RAX,
SLC35G5, PMAIP1, DEFA6, MIR4660, PPP1R3B, ERI1, TDH, PPP3CC, ITSN2, LINC-ROR, PFN4, TP53I3, SF3B6, FKBP1B, TRMT9B, ZNF407, MTUS1, MIR597, MIR124-1, MIR124-1HG, CDH19, XKR5, CPLX4, DEFB135, OACYLP,
PARD6G, ONECUT2, MIR548AV, CLDN23, TNFAIP8, KBTBD11, NEIL2, LOC100506990, SLC7A2, FAM228A, SLC39A14, SRP19, MIR1322, WDCP, MFSD2B, MIR598, MIR5011, DSEL, FAM167A-AS1, MBD2, LOXL2, NFATC1, LOC286083, DEFB136, FAM86B3P,
DCC, SOX7, FAM228B, SETBP1, ATP9B, TDRP, SEC11C, CLN8, MIR596, PRAG1, MIR1539, SNORD58B, SNORD58C, RPL17, SNORD58A, RPL17-C18orf32, C18orf32, FAM90A2P, MIR4529, SCARA5, BIN3, FAM66E, PEBP4, C8orf74, CFAP53,
MBD1, CXXC1, ATP8B1, STMN4, MCC, MTMR9, NGF, GATA4, ACAA2, SCARNA17, ADAM28, CCZ1, MFHAS1, ALPK2, MIR4744, SMAD7, CCAR2, MIR4320, UBXN2A, SERPINB2, HMSD, DEFA10P, TNKS, TNFRSF10C, SERPINB12,
SERPINB13, SERPINB7, VPS4B, KDSR, SERPINB3, ZCCHC2, LIPG, LOC157273, ZFAT-AS1, CTSB, LOC400654, CDH20, LOXHD1, FBXO25, SKA1, SERPINB4, PRSS55, ADAM12, PPP1CB, LOC100505716, MIR30B, MIR30D, CDH7, SERPINB10, ATAD2B,
NDRG1, ZNF596, PINX1, SERPINB5, BLK, UTP23, STAG2, MIR3610, RAD21-AS1, ANGPT2, CSGALNACT1, DLGAP2, MUC20, CTDP1, DEFT1P, DEFT1P2, DEFA1B, DEFA1, MTMR7, RAD21, AARD, PHLPP1, RTTN, SNX17, EIF2B4,
GTF3C2-AS1, FNDC4, UCN, PPM1G, KRTCAP3, ZNF513, MPV17, SLC30A3, IFT172, FTH1P3, GCKR, GTF3C2, TRIM54, NRBP1, DNAJC5G, EMILIN1, KHK, PLB1, PREB, ABHD1, OST4, CGREF1, SLC5A6, PRR30, TCF23,
ATRAID, LOC286094, SPATA31H1, ARHGEF10, TMX3, KHDRBS3, FOSL2, SERPINB8, CCN4, RELCH, CIB4, CIMIP2C
